GO term: D-tyrosyl-tRNA(Tyr) deacylase activity
Species: Canis lupus familiaris
Database: Gene Ontology annotations
Description: Catalysis of the reaction: D-tyrosyl-tRNATyr + H2O = D-tyrosine + tRNATyr. Removal of a D-tyrosine from a charged tRNA(Tyr).
Identifier: GO:0051500
Parent terms: is a D-aminoacyl-tRNA deacylase activity
Aspect: molecular function
Evidence codes: IBA biological aspect of ancestor; IEA electronic annotation

Genes annotated directly (3):
- DTD1 (D-aminoacyl-tRNA deacylase 1): enables, IBA; IEA
- DTD2 (D-aminoacyl-tRNA deacylase 2): enables, IBA; IEA
- LOC119865107 (D-aminoacyl-tRNA deacylase 2-like): enables, IBA; IEA
